leukocyte adhesion deficiency
Danio rerio, Alliance of Genome Resources disease annotations

A combined T cell and B cell immunodeficiency that is characterized by defects affecting how white blood cells respond and travel to the site of a wound or infection affecting the immune system.

Identifier: DOID:6612
Synonyms: congenital leukocyte adherence deficiency; Leukocyte-Adhesion Deficiency Syndrome; Leukocyte-Adhesion Deficiency Syndromes
Parent terms: is a autosomal recessive disease; is a combined T cell and B cell immunodeficiency; is a leukocyte disease
Child terms with annotated genes: leukocyte adhesion deficiency 1 (3); leukocyte adhesion deficiency 3 (3)
Evidence codes: IEA electronic annotation

Associated genes (1):
- itgb2 (integrin subunit beta 2): implicated via orthology, IEA based on ITGB2 (Hsa)

Further genes annotated to more specific terms (3):
fermt3a, fermt3b, rasgrp2
